Organism: Homo sapiens
Source: GenCC gene-disease validity submissions

Genes (1):
- KCNT2 (potassium sodium-activated channel subfamily T member 2): moderate (autosomal dominant, Ambry Genetics); strong (autosomal dominant, Labcorp Genetics (formerly Invitae)) PMID:29069600 PMID:29740868; limited (autosomal dominant, G2P) PMID:29740868; strong (autosomal dominant, PanelApp Australia) PMID:29069600 PMID:29740868

Disease: developmental and epileptic encephalopathy, 57
Identifier: MONDO:0033366
